protein polyubiquitination
Homo sapiens, Harmonizome dataset GO Biological Process Annotations 2025

Addition of multiple ubiquitin groups to a protein, forming a ubiquitin chain. (Gene Ontology, GO_0000209)

Link: http://amigo.geneontology.org/amigo/term/GO:0000209
Set type: biological process
Association: gene-biological process associations from curated gene annotations
Measurement: association by literature curation

Genes (229):
AKTIP AMBRA1 AMFR ANAPC1 ANAPC10 ANAPC11 ANAPC13 ANAPC15 ANAPC16 ANAPC2 ANAPC4 ANAPC5 ANAPC7 AREL1 ARIH2 ARRDC4 ARTN ASB11 BARD1 BCL2 BFAR BIRC2 BLMH BRCA1 BTRC
C10orf90 CBFB CDC16 CDC23 CDC26 CDC27 CDC34 CDKN2A CTNNB1 CUL1 CUL3 CUL5 DAW1 DCAF15 DDA1 DDB2 DTL DTX3L DTX4 DZIP3 ERCC8 FBXL17 FBXL7 FBXO22 FBXO28
FBXO38 FBXO4 FBXO45 FBXO7 FBXO9 FBXW11 FZR1 HACE1 HUWE1 IFI27 IRF2BP1 ITCH KBTBD2 KBTBD6 KBTBD7 KCMF1 KLHL20 KLHL3 KLHL42 LNPEP LOC122513141 LRSAM1 MAGEL2 MARCHF1 MARCHF5
MARCHF6 MARCHF8 MDM2 MKRN1 MKRN3 MUL1 MYCBP2 NEDD4 NEDD4L NHLRC1 NHLRC3 NPEPPS NT5C2 PELI1 PELI2 PELI3 PEX10 PEX12 PPIL2 PRAME PRKN PRPF19 RBCK1 RBX1 RC3H1
RC3H2 RFFL RMND5A RNF114 RNF115 RNF123 RNF125 RNF126 RNF135 RNF14 RNF144A RNF146 RNF152 RNF166 RNF167 RNF168 RNF183 RNF185 RNF186 RNF187 RNF20 RNF213 RNF216 RNF25 RNF26
RNF31 RNF34 RNF39 RNF4 RNF41 RNF5 RNF6 RNF7 RNF8 RUSC1 SASH1 SHARPIN SHPRH SKP1 SMURF1 SPOP SPSB3 STUB1 SYVN1 TAF1 TANK THOP1 TMEM129 TNFAIP3 TNKS
TNKS2 TOPORS TPP2 TRAF3IP2 TRAF6 TRAF7 TRIM2 TRIM21 TRIM22 TRIM25 TRIM26 TRIM27 TRIM3 TRIM31 TRIM32 TRIM45 TRIM5 TRIM55 TRIM56 TRIM6-TRIM34 TRIM62 TRIM65 TRIM71 TRIM8 TRIP12
TTC3 UBE2A UBE2B UBE2C UBE2D1 UBE2D2 UBE2D3 UBE2D4 UBE2E1 UBE2E2 UBE2E3 UBE2G1 UBE2G2 UBE2H UBE2J1 UBE2J2 UBE2K UBE2L3 UBE2L5 UBE2L6 UBE2N UBE2NL UBE2O UBE2Q1 UBE2Q2
UBE2QL1 UBE2R2 UBE2S UBE2T UBE2U UBE2V1 UBE2V2 UBE2W UBE3A UBE3B UBE3C UBE3D UBE4A UBE4B UBOX5 UBR2 UBR4 UBR5 UXT WDR24 WSB1 WSB2 WWP2 XIAP ZFP91
ZNF598 ZNF738 ZNRF1 ZNRF2
